iModulon: NarL-2 iModulon
Species: Pseudomonas aeruginosa PAO1
Database: iModulonDB, dataset precise364
Regulator: Dnr or NarL
Function: Denitrification (Nitrate)
Category: Amino Acid and Nucleotide Biosynthesis
Overlap with the known regulon: precision 50%, recall 20%
Method: independent component analysis of an RNA expression compendium
Expression variance explained: 0.35%

Member genes:
- PA3458: transcriptional regulator [Transcription]
- narG (PA3875): respiratory nitrate reductase subunit alpha [Energy production and conversion]
- narK2 (PA3876): nitrite extrusion protein 2 [Inorganic ion transport and metabolism]
- narK1 (PA3877): nitrite extrusion protein 1 [Inorganic ion transport and metabolism]
- PA3911: hypothetical protein [Lipid transport and metabolism]
- PA3912: hypothetical protein [Post-translational modification, protein turnover,and chaperones]
- moeA1 (PA3914): molybdenum cofactor biosynthesis protein A [Coenzyme transport and metabolism]
- moaB1 (PA3915): molybdopterin biosynthesis protein B [Coenzyme transport and metabolism]
- PA4357: hypothetical protein [Transcription]
- PA4683: hypothetical protein
